# ICD10:G822

Organism: Homo sapiens
Source: DISEASES (Jensen lab), knowledge channel; confidence from 1 to 5

Genes annotated directly: confidence 4, UniProtKB-KW (60):
- ALDH18A1 (aldehyde dehydrogenase 18 family member A1)
- AMPD2 (adenosine monophosphate deaminase 2)
- HSPD1 (heat shock protein family D (Hsp60) member 1)
- SPTSSA (serine palmitoyltransferase small subunit A)
- DSTYK (dual serine/threonine and tyrosine protein kinase)
- NIPA1 (NIPA magnesium transporter 1)
- TMEM63C (transmembrane protein 63C)
- CYP2U1 (cytochrome P450 family 2 subfamily U member 1)
- ERLIN1 (ER lipid raft associated 1)
- KLC2 (kinesin light chain 2)
- SPAST (spastin)
- SPG21 (SPG21 abhydrolase domain containing, maspardin)
- HPDL (4-hydroxyphenylpyruvate dioxygenase like)
- DDHD2 (DDHD domain containing 2)
- SELENOI (selenoprotein I)
- NFU1 (NFU1 iron-sulfur cluster scaffold)
- PCYT2 (phosphate cytidylyltransferase 2, ethanolamine)
- GJC2 (gap junction protein gamma 2)
- CAPN1 (calpain 1)
- TFG (trafficking from ER to golgi regulator)
- PI4KA (phosphatidylinositol 4-kinase alpha)
- MARS1 (methionyl-tRNA synthetase 1)
- AP4S1 (adaptor related protein complex 4 subunit sigma 1)
- PNPLA6 (patatin like domain 6, lysophospholipase)
- AP4E1 (adaptor related protein complex 4 subunit epsilon 1)
- NT5C2 (5'-nucleotidase, cytosolic II)
- ATP5MC3 (ATP synthase membrane subunit c locus 3)
- ABHD16A (abhydrolase domain containing 16A, phospholipase)
- ERLIN2 (ER lipid raft associated 2)
- ATP13A2 (ATPase cation transporting 13A2)
- KIF5A (kinesin family member 5A)
- REEP2 (receptor accessory protein 2)
- SPTAN1 (spectrin alpha, non-erythrocytic 1)
- DDHD1 (DDHD domain containing 1)
- UCHL1 (ubiquitin C-terminal hydrolase L1)
- IBA57 (iron-sulfur cluster assembly factor IBA57)
- AP4B1 (adaptor related protein complex 4 subunit beta 1)
- SLC33A1 (solute carrier family 33 member 1)
- ENTPD1 (ectonucleoside triphosphate diphosphohydrolase 1)
- HACE1 (HECT domain and ankyrin repeat containing E3 ubiquitin protein ligase 1)
- B4GALNT1 (beta-1,4-N-acetyl-galactosaminyltransferase 1)
- VPS37A (VPS37A subunit of ESCRT-I)
- UBAP1 (ubiquitin associated protein 1)
- FARS2 (phenylalanyl-tRNA synthetase 2, mitochondrial)
- AMFR (autocrine motility factor receptor)
- AP4M1 (adaptor related protein complex 4 subunit mu 1)
- C19orf12 (chromosome 19 open reading frame 12)
- FICD (FIC domain protein adenylyltransferase)
- KPNA3 (karyopherin subunit alpha 3)
- ZFYVE27 (zinc finger FYVE-type containing 27)
- RNF170 (ring finger protein 170)
- KIF1A (kinesin family member 1A)
- MAG (myelin associated glycoprotein)
- ARL6IP1 (ARL6 interacting reticulophagy regulator 1)
- RTN2 (reticulon 2)
- CPT1C (carnitine palmitoyltransferase 1C)
- KIDINS220 (kinase D interacting substrate 220)
- MTRFR (mitochondrial translation release factor in rescue)
- GBA2 (glucosylceramidase beta 2)
- AP5Z1 (adaptor related protein complex 5 subunit zeta 1)

Genes annotated directly: confidence 5, MedlinePlus | confidence 4, UniProtKB-KW (13):
ATL1, BSCL2, CYP7B1, FA2H, L1CAM, PLP1, REEP1, SPART, SPG11, SPG7, TECPR2, WASHC5, ZFYVE26
